Transcription factor: ZNF160 (zinc finger protein 160)
Species: Homo sapiens
Database: ChEA3 tissue library, liver
Content: genes co-expressed with the factor in samples of this tissue

Co-expressed genes (300):
ZBTB40 ZNF761 OFD1 SLC25A36 HOOK3 COL4A5 PLEKHH1 ZNF558 COL4A6 CAPRIN2 ANAPC4 SLC1A3 FLRT3 VN1R51P OTX2 ZNF83 CTPS2 LAMA1 MYSM1 SOS1 TBC1D3K SLC9A7 ZNF614 ZNF211 RP11-420K14.1
RGPD6 HSP90B1 YTHDC1 PGF AK4 HNRNPA1P27 ZNF432 PRSS46P AFDN TUT4 SYTL5 POLI PRPF39 OCLN ASXL1 AFP MAGED4B ZNF204P DRAXINP1 MIER3 S100A13 FNBP4 ZNF415 ZNF177 TMEM50B
CASK FLRT2 ZNF223 SPINT1 RAB15 NRDC EBF4 LGI4 SMARCA1 FYRD1 CXCL17 GAS2L1P2 PTPRM HSPA5 RBM5 PDCL3P4 PDIA4 LCN9 RFX6 CDKL5 NAP1L4P1 ZNF334 ZMYM3 GGT3P PKDCC
FAM9A CRELD1 OR8Q1P MS4A18 RPRM WSB1 PPP4R3A PDIA6 UBE2Q2 ZNF224 PDIA3 MOSPD1 SPINK1 SSXP10 NPHP3 MAGED1 IGSF3 ESRP1 RCBTB1 SEC31A HYOU1 TSPYL2 DNASE1 CTD-2331H12.5 GGTLC5P
CNKSR1 PWWP3B CLDN18 MYO3A DCAF5 OOSP2 AC078899.3 SIPA1L1 SALL4 ZNF525 REEP1 AC226119.4 MERTK RAB17 IHH NKTR ZNF532 GPC3 CEACAM19 JADE3 ZNF841 MIA-RAB4B CCDC93 KDM6A HNRNPA1P64
ATP2A2 H2AP HS6ST2 LHFPL2 TFCP2L1 STX3 HEPH MIS12 FOXJ3 ENTPD4 AC013268.3 SYT6 OVOL2 DNAJB11 TBL1X DOCK3 ATP9A KDM5C OCRL BCORL1 CYMP CACHD1 MANF KCND1 HERPUD1
SCMH1 MORF4L2 GJA1 GRIP1 ZG16 BTAF1 CH17-248H7.2 GBF1 DPY19L3 SEMA6A TNFRSF10B MANBA DUSP13B ZNF195 MYO9A PHF8 SRSF11 TTC17 F11R KPNA3 TOP3B SF3B1 ZFP28 ZC3H7A SETD5
ZNF189 CAPN12 PLXNA3 ALOX15B ZSCAN4 TIA1 VANGL2 ZNF610 MALT1 NCBP3 EDA2R PGM3 RP11-488L18.4 PARP6 ZNF607 CEP95 SLC25A29 ZNF611 FAM174B P2RY6 RBM6 RBM39 NT5C2 SACK1F SLC9A6
PI4KAP2 ERMP1 FAM219B ZRANB3 GOLGA8A EFNB2 GOLM1 ZNF419 NR2C2 NPEPPS ZNF165 SMG1P7 AP1G1 SEL1L RP11-417L14.1 FAR1 TPM3P9 ENTREP2 KDM5B CBX3P6 USP53 SLC7A6 TTC3 RPS6KA3 RP11-560L11.1
FOXA1 CTD-2503O16.1 DYNC1LI2 DNAJC10 TRPV6 PARM1 MYRFL STK39 MOV10 AC074141.3 ZNF320 MARCHF6 CDX2 C5 SKP2 CDH1 WDR27 ANO9 ZNF626 ZNF391 MDM2 MYO6 ERP44 ZNF826P SI
DNAJC3 FBXO11 WDR11 IGF2BP2 CRELD2 SPART PAPOLA NSUN7 TCAF1 ZNF549 ZNF671 ZNF711 MEX3C CPT1B PRDM10 STT3B KLHL1 RP11-114H24.2 RP5-981L23.2 NEDD4L AP1G2 FAM220CP MSANTD2 ZSCAN12P1 HMGB3P31
ARHGAP8 ZDHHC9 BATF3 OSBPL2 GOLGA6L4 DMTF1 CAPN14 LL0XNC01-131B10.2 TYRO3 RBPJ APBB1 WASH5P MOB3B TMEM41B ZNF137P CLSTN3 ZNF44 TSC1 GPBP1 ADGRF2P BRD2 NEU1 ARID3B ZNF248 ASRGL1
